ubiquitin protein ligase activity
Rattus norvegicus, Gene Ontology annotations

Catalysis of the transfer of ubiquitin to a substrate protein via the reaction X-ubiquitin + S = X + S-ubiquitin, where X is either an E2 or E3 enzyme, the X-ubiquitin linkage is a thioester bond, and the S-ubiquitin linkage is an amide bond: an isopeptide bond between the C-terminal glycine of ubiquitin and the epsilon-amino group of lysine residues in the substrate or, in the linear extension of ubiquitin chains, a peptide bond the between the C-terminal glycine and N-terminal methionine of ubiquitin residues.

Identifier: GO:0061630
Synonyms: protein ubiquitination activity; ubiquitin ligase activity
Parent terms: is a ubiquitin-protein transferase activity; is a ubiquitin-like protein ligase activity
Child terms with annotated genes: ubiquitin-ubiquitin ligase activity (17); histone ubiquitin ligase activity (14)
Aspect: molecular function
Evidence codes: EXP inferred from experiment; IBA biological aspect of ancestor; IDA direct assay; IEA electronic annotation; IMP mutant phenotype; ISO sequence orthology; ISS sequence or structural similarity

Genes annotated directly (43):
- Rnf157 (ring finger protein 157): enables, IDA (has input UniProtKB:O00213) PMID:25342469; IEA; ISS; IBA; 1 more
- Rnf183 (ring finger protein 183): enables, IBA; ISO
- Stub1 (STIP1 homology and U-box containing protein 1): enables, IMP PMID:19237536; IMP PMID:19483080; IDA PMID:20724525; IEA; 2 more
- Asb2 (ankyrin repeat and SOCS box-containing 2): contributes to, ISO
- Med11 (mediator complex subunit 11): contributes to, IDA PMID:12584197
- Med24 (mediator complex subunit 24): contributes to, IDA PMID:12149480
- Trim30c (tripartite motif-containing 30C): enables, IBA; IEA
- Fbxw11 (F-box and WD repeat domain containing 11): contributes to, IBA; IEA; ISO
- Med8 (mediator complex subunit 8): contributes to, IDA PMID:12149480
- Asb1 (ankyrin repeat and SOCS box-containing 1): contributes to, IEA; ISO
- Med7 (mediator complex subunit 7): contributes to, IDA PMID:12149480
- Fbxo17 (F-box protein 17): contributes to, IBA
- Fbxo44 (F-box protein 44): contributes to, IBA
- Cdk8 (cyclin-dependent kinase 8): contributes to, IDA PMID:12149480
- Med17 (mediator complex subunit 17): contributes to, IDA PMID:12149480
- Fancf (FA complementation group F): contributes to, IEA; ISO
- Nccrp1 (NCCRP1, F-box associated domain containing): contributes to, IBA
- Trim13 (tripartite motif-containing 13): enables, IEA; ISS; IBA
- Med30 (mediator complex subunit 30): contributes to, IDA PMID:12149480
- Med12 (mediator complex subunit 12): contributes to, IDA PMID:12149480
- Asb12 (ankyrin repeat and SOCS box-containing 12): contributes to, IBA; IEA; ISO
- Med20 (mediator complex subunit 20): contributes to, IDA PMID:12149480
- Prkn (parkin RBR E3 ubiquitin protein ligase): enables, EXP PMID:23661642; IEA; ISS; IBA; 1 more
- Cbl (Cbl proto-oncogene): enables, IDA PMID:17675467; IEA; IBA; ISO
- Med23 (mediator complex subunit 23): contributes to, IDA PMID:12149480
- Rnf4 (ring finger protein 4): enables, EXP PMID:18408734; IDA PMID:21857666; IEA; IBA; 1 more
- Trim3 (tripartite motif-containing 3): enables, EXP PMID:20352094; IEA; IBA; ISO
- Med31 (mediator complex subunit 31): contributes to, IDA PMID:12149480
- Rnf34 (ring finger protein 34): enables, EXP PMID:12859687; IDA PMID:25193658; IEA; ISS; 2 more
- Ubr5 (ubiquitin protein ligase E3 component n-recognin 5): enables, IDA PMID:12239083; IMP PMID:7708685; IEA; ISS; 1 more
- Siah1 (siah E3 ubiquitin protein ligase 1): enables, EXP PMID:11786535; EXP PMID:15951807; IEA; IBA; 1 more
- Siah2 (siah E3 ubiquitin protein ligase 2): enables, EXP PMID:11786535; IEA; ISS; IBA; 1 more
- Med10 (mediator complex subunit 10): contributes to, IDA PMID:12149480
- Hdac6 (histone deacetylase 6): enables, ISS; ISO
- Rbx1 (ring-box 1): enables, IBA; ISO
- Fbxo6 (F-box protein 6): contributes to, IBA; IEA; ISO
- Med1 (mediator complex subunit 1): contributes to, IDA PMID:12149480
- Med21 (mediator complex subunit 21): contributes to, IDA PMID:12149480
- Trim43a (tripartite motif-containing 43A): enables, IBA; IEA
- Ccnc (cyclin C): contributes to, IDA PMID:12149480
- Med6 (mediator complex subunit 6): contributes to, IDA PMID:12149480
- Med18 (mediator complex subunit 18): contributes to, IDA PMID:12149480
- Med27 (mediator complex subunit 27): contributes to, IDA PMID:12149480

Genes annotated directly: enables, IEA; ISS; IBA; ISO (37):
Rnf133, Rnf2, Rffl, Rnf8, Ubr4, Rnf10, Rnf152, Ube3d, Trim11, Trip12, Sh3rf2, Uhrf1, Rnf166, Xiap, Phf7, Trim55, Traf6, Rnf138, Rnf185, Sh3rf1, Trim28, Trim69, Rnf13, Trim40, Bfar,
Nedd4, Rnf5, Rnf39, Rnf114, Trim26, Trim63, Rnf167, Rnf181, Huwe1, Pja2, Cblb, Trim50

Genes annotated directly: enables, IEA; IBA (20):
Ankib1, Bard1, Birc2, Dtx2, Hace1, Hectd2, Hecw1, Hecw2, Herc4, LOC134479414, Mib1, Ring1, Rnf130, Rnf138l1, Rnf20, Rnf40, Rnf43, Trim35, Trim39, Znrf3

Genes annotated directly: enables, IEA; ISS; ISO (17):
Nsmce1, Marchf7, Ube4a, Pex2, Rnf112, Rnf123, Prpf19, Rnf135, Marchf2, Maea, Ttc3, Rnf146, Trim9, Trim23, Ppp1r11, Irf2bpl, Brca1

Genes annotated directly: enables, IEA; IBA; ISO (63):
- Amfr (autocrine motility factor receptor)
- Arel1 (apoptosis resistant E3 ubiquitin protein ligase 1)
- Arih2 (ariadne RBR E3 ubiquitin protein ligase 2)
- Birc7 (baculoviral IAP repeat-containing 7)
- Brap (BRCA1 associated protein)
- Cblc (Cbl proto-oncogene C)
- Cop1 (COP1, E3 ubiquitin ligase)
- Dtx3l (deltex E3 ubiquitin ligase 3L)
- Fancl (FA complementation group L)
- Hectd1 (HECT domain E3 ubiquitin protein ligase 1)
- Herc2 (HECT and RLD domain containing E3 ubiquitin protein ligase 2)
- Itch (itchy E3 ubiquitin protein ligase)
- Ltn1 (listerin E3 ubiquitin protein ligase 1)
- Marchf5 (membrane associated ring-CH-type finger 5)
- Mgrn1 (mahogunin ring finger 1)
- Mib2 (MIB E3 ubiquitin protein ligase 2)
- Mkrn1 (makorin ring finger protein 1)
- Mkrn3 (makorin, ring finger protein, 3)
- Mylip (myosin regulatory light chain interacting protein)
- Neurl1 (neuralized E3 ubiquitin protein ligase 1)
- Neurl3 (neuralized E3 ubiquitin protein ligase 3)
- Nhlrc1 (NHL repeat containing E3 ubiquitin protein ligase 1)
- Pdzrn3 (PDZ domain containing RING finger 3)
- Pja1 (praja ring finger ubiquitin ligase 1)
- Rag1 (recombination activating 1)
- Rbbp6 (RB binding protein 6, ubiquitin ligase)
- Rbck1 (RANBP2-type and C3HC4-type zinc finger containing 1)
- Rc3h1 (ring finger and CCCH-type domains 1)
- Rlim (ring finger protein, LIM domain interacting)
- Rnf115 (ring finger protein 115)
- Rnf180 (ring finger protein 180)
- Rnf186 (ring finger protein 186)
- Rnf19b (ring finger protein 19B)
- Rnf217 (ring finger protein 217)
- Rnf220 (ring finger protein 220)
- Rnf31 (ring finger protein 31)
- Rnf41 (ring finger protein 41)
- Sh3rf3 (SH3 domain containing ring finger 3)
- Smurf1 (SMAD specific E3 ubiquitin protein ligase 1)
- Syvn1 (synoviolin 1)
- Traip (TRAF-interacting protein)
- Trim17 (tripartite motif-containing 17)
- Trim2 (tripartite motif-containing 2)
- Trim21 (tripartite motif-containing 21)
- Trim24 (tripartite motif-containing 24)
- Trim27 (tripartite motif-containing 27)
- Trim32 (tripartite motif-containing 32)
- Trim45 (tripartite motif-containing 45)
- Trim56 (tripartite motif containing 56)
- Trim6 (tripartite motif containing 6)
- Trim62 (tripartite motif-containing 62)
- Trim7 (tripartite motif-containing 7)
- Trim71 (tripartite motif containing 71)
- Trim72 (tripartite motif containing 72)
- Ube3b (ubiquitin protein ligase E3B)
- Ube3c (ubiquitin protein ligase E3C)
- Ubr2 (ubiquitin protein ligase E3 component n-recognin 2)
- Ubr3 (ubiquitin protein ligase E3 component n-recognin 3)
- Wwp1 (WW domain containing E3 ubiquitin protein ligase 1)
- Wwp2 (WW domain containing E3 ubiquitin protein ligase 2)
- Zfp598 (zinc finger protein 598)
- Znrf1 (zinc and ring finger 1)
- Znrf4 (zinc and ring finger 4)

Genes annotated directly: enables, IBA (28):
- Rfpl4a (ret finger protein-like 4A)
- Rnf151 (ring finger protein 151)
- Neurl4 (neuralized E3 ubiquitin protein ligase 4)
- LOC134479420 (RING-type E3 ubiquitin-protein ligase PPIL2-like)
- Toporsl (topoisomerase I binding, arginine/serine-rich like)
- Rnf44 (ring finger protein 44)
- Trim68 (tripartite motif containing 68)
- Rnf215 (ring finger protein 215)
- Herc6 (HECT and RLD domain containing E3 ubiquitin protein ligase family member 6)
- LOC134486093 (uncharacterized LOC134486093)
- Trim44 (tripartite motif-containing 44)
- Herc3 (HECT and RLD domain containing E3 ubiquitin protein ligase 3)
- Rnf150 (ring finger protein 150)
- Mefv (MEFV innate immunity regulator, pyrin)
- Rnf208 (ring finger protein 208)
- Lonrf1 (LON peptidase N-terminal domain and ring finger 1)
- Lonrf3 (LON peptidase N-terminal domain and ring finger 3)
- Trim54 (tripartite motif-containing 54)
- Rnf227 (ring finger protein 227)
- Trim34 (tripartite motif-containing 34)
- Sharpin (SHANK-associated RH domain interactor)
- Trim66 (tripartite motif-containing 66)
- Rnf225 (ring finger protein 225)
- Rnf121 (ring finger protein 121)
- Triml2 (tripartite motif family-like 2)
- Rnf11l2 (ring finger protein 11-like 2)
- Bspry (B-box and SPRY domain containing)
- Triml1 (tripartite motif family-like 1)

Genes annotated directly: enables, IEA; ISO (88):
Anapc11, Arih1, Ark2c, Armc5, Btrc, Cbll1, Ccnb1ip1, Chfr, Cnot4, Cul3, Dcst1, Dtx3, Dtx4, Fbxo4, Kcmf1, Lrsam1, Marchf1, Marchf6, Marchf8, Mdm2, Mex3c, Mid2, Mkrn2, Msl2, Mul1,
Mycbp2, Nedd4l, Neurl1b, Peli1, Peli2, Peli3, Pex10, Pias4, Ppil2, Rabgef1, Rad18, Rad54l2, Rc3h2, Rfwd3, Rmnd5a, Rmnd5b, Rnf111, Rnf122, Rnf125, Rnf126, Rnf128, Rnf14, Rnf144a, Rnf144b, Rnf168,
Rnf170, Rnf182, Rnf212b, Rnf213, Rnf216, Rnf25, Rnf6, Rnf7, Rnft1, Shprh, Smurf2, Tmem129, Topors, Traf2, Traf3, Traf3ip2, Traf4, Traf5, Traf7, Trim25, Trim33, Trim36, Trim37, Trim41, Trim47,
Trim65, Trim8, Ube2o, Ube3a, Ube4b, Ubox5, Ubr1, Uhrf2, Vps18, Wdr24, Zfp91, Znrf2, Zswim2

Genes annotated directly: enables, IEA (31):
AABR07001519.1, AABR07057423.1, Birc3, Dtx1, Dzip3, E4f1, Fbxo30, Fbxo40, Hectd3, Herc1, Lnx1, LOC102557137, LOC134479421, Marchf10, Marchf11, Marchf3, Marchf4, Marchf9, Mid1, Nosip, Npb, Rad51d, Rnf103, Rnf169, Rnf187,
Rnf19a, Rnf26, Rnft2, Siah3, Ubr7, Znfx1

Genes annotated directly: enables, ISO (27):
Asb4, C1h10orf90, Cdc42, Cul4a, Fbxl22, Hltf, Irf2bp1, Jade2, Map3k1, Nfx1, Nt5c2, Obi1, Rchy1, Rhot1, Rnf11, Rnf113a1, Rnf139, Rnf145, Trim10, Trim15, Trim16, Trim52, Ube2d1, Ube2d2, Ube2d3,
Vps11, Wsb1

Genes annotated directly: enables, IBA; IEA; ISO (7):
G2e3, Lonrf2, Rnf149, Rnf38, Trim31, Trim58, Trim59

Shown not to apply (2):
- Pex12 (peroxisomal biogenesis factor 12): enables, ISO
- Rchy1 : enables, ISO

Further genes annotated to more specific terms (3):
- Pcgf3 (polycomb group ring finger 3)
- Pcgf5 (polycomb group ring finger 5)
- Ube2k (ubiquitin-conjugating enzyme E2K)
